Organism: Gallus gallus
Source: Gene Ontology annotations
Aspect: molecular function
Evidence codes: IEA electronic annotation

Genes annotated directly (1):
- ADI1: enables, IEA

GO term: acireductone dioxygenase (Ni2+-requiring) activity
Catalysis of the reaction: 1,2-dihydroxy-5-(methylthio)pent-1-en-3-one + O2 = 3-(methylthio)propanoate + CO + formate.
Identifier: GO:0010308
Parent terms: is a oxidoreductase activity, acting on single donors with incorporation of molecular oxygen, incorporation of two atoms of oxygen
